inositol-1,2,4,5,6-pentakisphosphate 5-phosphatase activity
Schizosaccharomyces pombe, Gene Ontology annotations

Catalysis of the reaction: 1D-myo-inositol 1,2,4,5,6-pentakisphosphate + H2O = 1D-myo-inositol 1,2,4,6-tetrakisphosphate + phosphate.

Identifier: GO:1990651
Parent terms: is a inositol pentakisphosphate phosphatase activity
Aspect: molecular function
Evidence codes: IDA direct assay

Genes annotated directly (1):
- syj1 (inositol-1,4,5-trisphosphate 5-phosphatase 1): enables, IDA PMID:15316017
